Organism: Mus musculus
Source: Alliance of Genome Resources disease annotations
Evidence codes: IEA electronic annotation

Associated genes (2):
- Gad2 (glutamic acid decarboxylase 2): implicated via orthology, IEA based on unc-25 (Cel)
- Gad1 (glutamate decarboxylase 1): implicated via orthology, IEA based on unc-25 (Cel)

Further genes annotated to more specific terms (12):
Add1, Add2, Add3, Ap4b1, Ap4e1, Ap4m1, Ap4s1, Hpdl, Kank1, Sec31a, Sec31b, Wdr45b

Disease: spastic cerebral palsy
A cerebral palsy that is caused by damage in the outer layer of the brain, the cerebral cortex, which results in increased tone, or tension, in a muscle causing abnormal movements.
Identifier: DOID:0050669
Synonyms: spastic cerebral palsies
Parent terms: is a cerebral palsy
Child terms with annotated genes: spastic quadriplegic cerebral palsy (12)
